negative regulation of DNA damage response, signal transduction by p53 class mediator (GO:0043518)
Caenorhabditis elegans, WormEnrichr library Coexpression Predicted GO Biological Process 2018

Set type: genes predicted for the term from their co-expression with genes already linked to it

Genes (147):
- act-2 (Actin-2)
- apc-11 (Anaphase-promoting complex subunit 11)
- ari-1.2 (RBR-type E3 ubiquitin transferase)
- arv-1 (Protein ARV)
- asd-1 (RRM domain-containing protein)
- atg-18 (Autophagy-related protein 18)
- baf-1 (Barrier-to-autointegration factor 1)
- bir-1 (Chromosomal passenger complex protein bir-1)
- blos-4 (Biogenesis of lysosome-related organelles complex 1 subunit 4)
- bub-3 (Mitotic checkpoint protein bub-3)
- bud-31 (Protein BUD31 homolog)
- ccch-5 (C3H1-type domain-containing protein)
- cdk-1 (Cyclin-dependent kinase 1)
- cdk-4 (Cyclin-dependent kinase 4 homolog)
- cdl-1 (Histone RNA hairpin-binding protein)
- ceh-21 (Homeobox protein ceh-21)
- ceh-39 (Homeobox protein ceh-39)
- cks-1 (Cyclin-dependent kinases regulatory subunit)
- cpf-2 (RRM domain-containing protein)
- cpsf-4 (Cleavage and polyadenylation specificity factor subunit 4)
- crn-1 (Flap endonuclease 1)
- cul-1 (Cullin-1)
- cyb-1 (G2/mitotic-specific cyclin-B1)
- cyb-3 (G2/mitotic-specific cyclin-B3)
- cyn-10 (Peptidyl-prolyl cis-trans isomerase 10)
- cyn-12 (Peptidyl-prolyl cis-trans isomerase)
- dad-1 (Dolichyl-diphosphooligosaccharide--protein glycosyltransferase subunit dad-1)
- dcn-1 (Defective in cullin neddylation protein 1)
- ddi-1 (Protein DDI1 homolog 1)
- dlc-1 (Dynein light chain 1, cytoplasmic)
- dpff-1 (Zinc finger protein dpff-1)
- dpy-30 (Dosage compensation protein dpy-30)
- dscc-1 (Sister chromatid cohesion protein DCC1)
- dss-1 (putative 26S proteasome complex subunit dss-1)
- efl-1 (E2F/DP family winged-helix DNA-binding domain-containing protein)
- elof-1 (Transcription elongation factor 1 homolog)
- eme-1 (Crossover junction endonuclease MUS81;ERCC4 domain-containing protein)
- ensa-1 (mRNA stability protein)
- epg-2 (Ectopic P granules protein 2)
- epg-6 (Ectopic P granules protein 6)
- F22B5.10 (Calcium load-activated calcium channel homolog)
- F38C2.7 (C3H1-type domain-containing protein)
- F49C12.11 (Translation machinery-associated protein 7 homolog)
- F56F11.4 (AAA+ ATPase domain-containing protein)
- flh-1 (FLYWCH transcription factor 1)
- flh-3 (FLYWCH transcription factor 3)
- fndc-1 (FUN14 domain-containing protein fndc-1)
- fzy-1 (WD repeat-containing protein fzy-1)
- gtf-2F2 (General transcription factor IIF subunit 2)
- hda-3 (Histone deacetylase)
- hel-1 (Spliceosome RNA helicase DDX39B homolog)
- his-72 (Histone H3.3 type 2)
- K08E4.2 (Glycolipid transfer protein domain-containing protein)
- kbp-1 (KNL (kinetochore null) Binding Protein)
- kbp-2 (Mediator of RNA polymerase II transcription subunit 21)
- kle-2 (Condensin-2 complex subunit kle-2)
- lgg-3 (Ubiquitin-like protein atg-12)
- lin-37 (uncharacterized protein)
- lin-53 (putative histone-binding protein lin-53)
- lin-54 (CRC domain-containing protein;Protein lin-54)
- lin-65 (ML domain-containing protein;RING-type domain-containing protein;uncharacterized protein)
- lsm-1 (U6 snRNA-associated Sm-like protein LSm1)
- mag-1 (Protein mago nashi homolog)
- mcm-7 (DNA replication licensing factor MCM7)
- mdf-2 (HORMA domain-containing protein;Mitotic spindle assembly checkpoint protein MAD2A)
- mdt-18 (Mediator of RNA polymerase II transcription subunit 18)
- mei-1 (Meiotic spindle formation protein mei-1)
- memb-2 (Golgi SNAP receptor complex member 2)
- mis-12 (uncharacterized protein)
- mrg-1 (Mortality factor related protein 1)
- ned-8 (Ubiquitin-like protein NEDD8)
- npp-18 (Nucleoporin SEH1)
- nrde-3 (Nuclear RNAi defective-3 protein)
- pap-1 (Poly(A) polymerase)
- pcn-1 (Proliferating cell nuclear antigen)
- pen-2 (Gamma-secretase subunit pen-2)
- pmlr-1 (FHA domain-containing protein)
- pola-1 (DNA polymerase)
- pold-2 (putative DNA polymerase delta small subunit)
- pole-2 (putative DNA polymerase epsilon subunit 2)
- pph-6 (Serine/threonine-protein phosphatase 6 catalytic subunit)
- pqbp-1.1 (WW domain-containing protein)
- pri-1 (DNA primase small subunit)
- prps-1 (ribose-phosphate diphosphokinase)
- R02C2.1 (Protein kinase domain-containing protein)
- rab-21 (Ras-related protein Rab-21)
- rad-23 (UV excision repair protein RAD23)
- ran-1 (GTP-binding nuclear protein ran-1)
- rba-1 (putative histone-binding protein rba-1)
- rbm-22 (Pre-mRNA-splicing factor RBM22)
- rbx-1 (RING-box protein 1)
- repo-1 (Splicing factor 3A subunit 2)
- rfc-2 (Replication factor C subunit 2)
- rfc-3 (Replication factor C subunit 3)
- rnh-2 (Ribonuclease H2 subunit A)
- rnp-3 (RRM domain-containing protein)
- rnp-4 (RNA-binding protein rnp-4)
- rnr-2 (Ribonucleoside-diphosphate reductase small chain)
- rpa-2 (Replication protein A C-terminal domain-containing protein)
- rpb-4 (RNA polymerase Rpb4/RPC9 core domain-containing protein)
- rpb-7 (DNA-directed RNA polymerase II subunit RPB7)
- rsp-2 (putative splicing factor, arginine/serine-rich 2)
- rsp-4 (putative splicing factor, arginine/serine-rich 4)
- rsp-6 (putative splicing factor, arginine/serine-rich 6)
- saps-1 (Serine/threonine-protein phosphatase 6 regulatory subunit)
- sdz-28 (BTB domain-containing protein)
- set-1 (Histone-lysine N-methyltransferase set-1;SET domain-containing protein)
- sftb-6 (Splicing factor 3B subunit 6-like protein)
- skr-10 (Skp1-related protein)
- skr-2 (Skp1-related protein)
- skr-7 (Skp1-related protein)
- smo-1 (Small ubiquitin-related modifier)
- snfc-5 (SWI/SNF Subunit INI1 DNA binding domain-containing protein)
- snr-2 (putative small nuclear ribonucleoprotein-associated protein B)
- snr-3 (Sm domain-containing protein;putative small nuclear ribonucleoprotein Sm D1)
- snr-4 (putative small nuclear ribonucleoprotein Sm D2)
- snr-5 (putative small nuclear ribonucleoprotein F)
- snr-6 (putative small nuclear ribonucleoprotein E)
- snrp-3 (U1 small nuclear ribonucleoprotein C)
- spcs-2 (Signal peptidase complex subunit 2)
- spr-3 (Suppressor of presenilin protein 3)
- srdf-2.1 (3-oxo-5alpha-steroid 4-dehydrogenase (NADP(+)))
- ssup-72 (RNA polymerase II subunit A C-terminal domain phosphatase ssup-72)
- sup-36 (SUPpressor)
- sur-6 (Serine/threonine-protein phosphatase 2A regulatory subunit sur-6)
- sut-6 (FHA domain-containing protein)
- swan-1 (WD_REPEATS_REGION domain-containing protein)
- T19H12.2 (Acidic leucine-rich nuclear phosphoprotein 32-related protein 2)
- T20B12.7 (Anamorsin homolog)
- taf-10 (Transcription initiation factor TFIID subunit 10)
- taf-11.1 (Transcription initiation factor TFIID subunit 11)
- tba-1 (Tubulin alpha chain)
- tbx-9 (T-box transcription factor tbx-9)
- thoc-3 (WD_REPEATS_REGION domain-containing protein)
- tipn-1 (Protein TIPIN homolog)
- tsen-2 (tRNA-intron lyase)
- tsp-12 (Tetraspanin-12)
- ubc-12 (NEDD8-conjugating enzyme ubc-12)
- ubc-16 (Ubiquitin-conjugating enzyme E2 W)
- ubc-18 (Ubiquitin-conjugating enzyme E2 ubc-18)
- ubc-3 (UBC core domain-containing protein;UBIQUITIN_CONJUGAT_2 domain-containing protein)
- ubc-9 (SUMO-conjugating enzyme UBC9)
- unc-37 (Transcription factor unc-37)
- ung-1 (Uracil-DNA glycosylase)
- wdr-5.1 (WD repeat-containing protein wdr-5.1)
- Y116A8C.19 (C3H1-type domain-containing protein)
- zen-4 (Kinesin-like protein)
